# RD SOFT TISSUE TenPx25

Organism: Homo sapiens
Source: Enrichr library CCLE Proteomics 2020
Set type: proteins with high abundance in a cell line or tissue by mass spectrometry
Resource: https://portals.broadinstitute.org/ccle

Genes (913):
SLC4A4 PDZRN3 DEPDC5 KIDINS220 TFPI NID1 SDK2 POP5 DLK1 FLRT2 EIF4E2 PDGFD SLC25A25 BTN2A1 TSPAN3 TRIM62 PIPOX RNF149 SEMA6A NLRP1 PLXNA2 NOTCH1 SPARC TNFRSF10B DISP2
UTRN BTN3A3 TRIP12 SERPINI1 ADAMTS5 NBEAL1 PTDSS2 ADAM12 DNAJC16 SLC31A1 CLCN5 CEND1 PCDHGC4 CLSTN2 FGFRL1 JOSD2 ZDHHC13 DDX10 SLF1 IGFBP6 ZNF595 SGMS1 SMARCD3 TNFRSF8 LRP12
DKK3 MAGI2 EPHA5 IQCE OASL DUSP6 SNX27 SGCE BTN3A1 LMAN2L SNX25 JSRP1 NAV3 HS2ST1 MSTN JAKMIP1 CALCOCO2 LRRC8A NAP1L5 SRL CHST10 TMCO6 TRIM67 EPHA10 CYBRD1
CACNA2D2 PRXL2A CTAG2 KDELR1 PRIMPOL ABCA5 RELL1 P4HA2 DRC10 LAMB1 NIPA2 OLFML3 TTN PAPPA DEDD FARP2 RIPOR2 DENND2B CC2D2A TBX15 RABAC1 SYT11 TAF1D MYT1 CXorf49
DENND2A FBXL2 IL17RD EYA4 CNPY4 ARHGAP24 ZFAT ACVR2A PLEKHG4B STX1B HERC5 DCAF12L1 SOBP UGGT1 SPHK1 TMEM9B MLIP NDN EPHA8 BBS7 PNMA1 TMEM185B DNAJC25 INPP5A PCDH7
TNFRSF19 MERTK SERINC1 CYB5R1 IFFO2 CCN2 NRSN2 BMERB1 CCL5 THSD7A POU4F1 HRC ASPHD1 GNG12 RGPD2 RNF11 MAP2K1 ZNF423 OLFML2B BAALC PALM2AKAP2 NDFIP2 PLXNA1 BGN MYH7
CCDC18 MAP6 MOSPD3 HOXB4 P3H3 ARHGAP42 ARMCX4 MFSD8 EPHA7 MCUB PRKAR1B BFAR TGFB3 HOXB8 CAP2 EPHA3 MYH3 SPEG P3H4 ABCA12 SLC71A2 PLD3 DNAJB5 LIFR FGFR4
MYH6 GNG2 ARHGAP23 SIX4 SLC39A14 FAT3 ITCH FAM171B MEGF10 CHD7 RAB15 PTPRD OGFOD3 ZNF841 NCBP1 BCS1L GSTA4 EAF2 DAGLB PCOLCE FKBP10 TEAD2 SLC26A11 VCAM1 SERPINH1
LRRFIP1 ZNF260 SLC20A1 EFR3B TMC7 FLNC SLC12A7 DOCK10 FNDC1 EMILIN3 CLU PGAP1 MTRF1L LRIG2 PYROXD2 PLAU GPR155 DZIP3 GPRC5B SKP2 KDELR3 XYLT2 SELENOI OAF LAPTM4A
SOX8 STARD3NL ZBTB46 PCDHGB2 EHD4 FYN WASF3 UHRF1 REX1BD RAB32 ZSCAN20 FBXL12 ZDHHC18 BCHE ACTN2 TMEM200A IFIH1 MYBPH FBXO10 SYNE1 SLC25A24 ZBED6 SLC22A17 ACVR1B CRTAP
UBTD2 FAM174B ITGA9 CYP2U1 SLC20A2 SYNC TMTC3 MYH1 CHSY1 CHN1 TPPP3 GOLGA7 ZDHHC14 GCH1 WNT11 IFIT1 PRSS21 WNT5A TRIM55 NOTCH2 PCDHA13 COL15A1 LOXL4 ADAM19 HS6ST2
NUDT11 C19orf47 SLC38A2 SMURF2 COL18A1 CECR2 AKAP6 TXNDC16 GLT8D2 GPC1 DNA2 CLDN12 TMEM39A PNMA5 SPTLC1 CALCOCO1 NACAD CSRP3 UBXN8 PTP4A3 MTA3 EBF1 ABHD5 UNC45B ZKSCAN5
CWC22 SLC19A1 PRR11 CSF2RA DUS4L ARMCX2 NOVA2 NACA LRRC4B CRIM1 PITX2 ARMC9 CYP4V2 PRDM1 PLEKHA8 EVA1B OBSCN ALPL NOMO1 GPC3 RBMS3 CERCAM SGMS2 GRK5 MGAT2
SYTL2 MAB21L1 ANGPTL2 FGFR1 KANK4 TEX2 EDNRB SCN3A THY1 RAPH1 ZBTB39 EXOC3L2 IFI6 SULF1 TTYH2 CD82 TXLNB IGF2 TRAM2 ZC3HAV1 HMGA2 CABLES1 PBX3 FKRP LOXL1
FXYD6 NDFIP1 HSPG2 TM9SF4 DCHS1 KLHL25 TGFBR3 CNEP1R1 CRLF1 METTL8 SLF2 MYPN FKBP7 COL6A3 EML5 DAAM2 ZDHHC20 LOX CADM2 RHPN1 CERK ARHGAP8 LAPTM4B ZNF358 SC5D
LRRC32 TNC CA4 ZDHHC2 COLGALT1 TSPAN7 SMIM7 PTOV1 MYH8 SEMA3A ADAMTS15 PEX13 RXRA PALMD ASAP3 PCDHB8 CTHRC1 SLC8A1 SARAF ODF2L BACE1 SEMA7A NLGN2 PLA2G6 INSM1
COL25A1 IL17RA TPST1 RBM20 MUM1 DTX3 MAP4K4 SCGN RCOR2 CHPF SYTL3 RHBDF2 DCAF4 TECPR2 UBTD1 ATP8B2 TBC1D13 ZNF669 EMC1 PLK4 DPF1 THBS3 SERAC1 PCGF3 KLHL29
MEGF8 GPM6B SHISA2 PLAUR PDGFRL BNC2 ITM2C P3H2 STYXL2 SLC39A13 PRSS23 TPGS1 CNTNAP1 C2CD4C ALS2 TNK2 CDC42EP2 SLC9A1 PBXIP1 TNNT2 VEGFC CCNA1 PDLIM3 SLC4A11 TCEA3
RXYLT1 ZNF587 SCARF2 PRRX1 HECW2 GLT8D1 TMCC2 PEX3 RAB31 RARRES2 FAM184B NOG CDH15 IGDCC4 SMURF1 ADCY3 GFRA1 SIGMAR1 EMB CD36 MYH7B ANG SLC52A2 SEMA4C OCA2
ZNF92 BMP1 ISL2 SPPL3 TMEM43 B3GNT7 SMYD1 HELB LOXL3 ARSK RGMB DCTN5 ACTN3 SLC39A3 PCDH10 ODC1 ARMC1 LAMC1 NAGS CFH DLX1 SLC61A1 RTL6 DSE EBF3
GLI2 DCLRE1B SPRY1 TADA2A KIAA1549 LAMA4 USP27X FAM135A ST3GAL5 MATN3 CFLAR EXTL2 SPRY2 GAGE3 KLHL18 ZNF84 COL5A3 SEMA6B EPHB3 IFT52 NEB TP53I3 TRERF1 ADAMTS12 NAV1
COL19A1 EXTL3 UNC5C DMWD SAMD9L DDI2 XAGE1A YIPF3 VOPP1 ACVR1 TENT5A PHF19 MIB1 RNF141 LIPT1 BIN1 CRISPLD2 ELFN1 PXDN ZMAT4 RAB39A MTMR4 ITGA4 RWDD3 SYNPO2
KLHL26 PTPRU AEBP1 FGF13 KLHL20 TNFRSF21 CERS6 GATM ZNF562 CNTNAP2 SGCD CLMP GLIPR2 SLC25A12 AREL1 XIRP1 MYL11 TRIM46 CENPW QSOX2 C2 FZD4 CIBAR1 MYO1B C10orf88
HTR2B ETNK2 LDB3 SLC39A1 ACSS3 TOP1MT RYR1 TRIM32 TOGARAM1 PLPP2 ELOVL4 TRIM72 SH3RF3 FBXW2 PLOD1 EML6 SLC38A12 ADAM17 UGCG KLHL41 FBLN7 SPRED1 TMEM222 FRRS1 SERPING1
NAPEPLD MEST GPX8 RGS17 FIGN ANK2 FILIP1 GTF2IRD2B TGFBR1 SLC2A6 NPR1 ATP2B1 SGCB TAX1BP1 AKAP19 ALX4 MOSPD1 HYAL2 ANXA6 PRXL2C MAN1B1 PRDM11 TMEM131 ZFHX4 RECK
PCDHB16 CHRD SLC19A2 ZDHHC16 ARSG RINT1 PEX5L CHPF2 GAS2 SEC14L1 SEPTIN4 WDR45B ZER1 METAP1D COL14A1 ZNF302 NABP1 TMEM132A FAM241A NPTX2 COPZ2 OLFML2A SYT13 USP18 PRRG1
MAMDC2 VWF LATS2 SLC36A4 PIP5K1A ZBTB18 BAZ2B FBN2 SMC6 HOXC4 KLHL7 TSPAN9 IL13RA1 PAOX PRKG1 ATP10D USP37 COL6A2 LAMP5 YIPF4 LRIG3 KCNN3 SPATS2L MYL6B ACKR2
C5orf15 SEPTIN11 ARMCX1 HBEGF FMN2 MYL4 TMEM9 FBLN2 CDO1 IL10RB BDH2 ADGRA3 DNAJC10 CKM FN1 CD19 TOR1A GINM1 TMEM51 IFITM2 CTDSP2 MAGED4 ACTL6B CPSF1 DLL1
TSHZ3 TNIK GJA1 SNX13 HTRA3 ABCD4 STMN3 REEP1 ZDHHC7 IFFO1 STX12 NETO2 IFIT5 GPR107 TMEM248 PLD6 RUBCNL TMX3 GAL3ST1 PAQR3 EYA3 MEIS2 COL1A1 PCDHGC3 CLCN6
LAMA5 LDLRAD3 PMEPA1 PCDHB11 NEXN PSD3 BMPR2 RHOBTB3 CYP1B1 EPHA6 RNLS SLC12A5 LRRC17 SETD5 RAB27B RTN4 MARK4 COL12A1 HOXC12 CCDC80 RAB5IF VWDE TMEM119 GDE1 SYNE3
JAM3 USP51 NDST1 ZNF100 RND3 CDK5RAP1 B3GALT6 KEAP1 PLOD3 TMEM128 TLCD3A CSNK1G1 IL4R TYRO3 ADCY9 PLCL1 KDM4D FZD2 FKBP14 KLHL14 ARHGEF10 BBS4 SYNPO2L COBL DDR2
TOR3A DNAJB14 SIL1 TSPYL5 COL5A2 TIMM17A NID2 PDLIM4 FCER1G SLC2A10 ANTXR1 ANKRD46 GNAZ AGXT FABP3 PYGM MRAS GASK1B POGLUT3 RCN3 COL11A1 SLC38A4 FBXL3 TGFBR2 JAKMIP2
BMPR1A LOXL2 NGFR SV2B SH2B2 MAP1LC3A MAP1LC3B2 NPDC1 HYCC1 TLL2 GUCD1 KBTBD6 CENPP MACF1 SLC38A1 PHETA1 LRFN3 GLRX5 FAAP24 PLTP SORCS2 HOXA11 COL3A1 DMD ZDHHC9
MYO18B LAMA2 WDR5B ATL2 HSP90AB3P SIX2 SBSPON ADCY7 ATP2A1 NCOA1 REXO1 NOP53 FNDC3B CYP20A1 ENTPD4 DES IFIT2 RASSF4 NBR1 PAM CDON CALHM2 DNASE1L1 PITX3 ABHD17A
CNKSR3 RFNG AKIRIN1 TMEM59 ZFYVE26 MFSD11 ZNF70 FZD7 SEMA4G RETREG2 RBMS1 GAGE7 P3H1 GULP1 ASPNAT STC2 IFIT3 COL5A1 ATG9A MYOZ2 GALNT10 ABCC5 STBD1 GAS1 KISS1
TNS3 FBXW11 LSM11 SFT2D2 RELT ABCA1 TMEM184B TRIL SNX19 AADAT COIL EDEM3 CPT1C GXYLT1 PCDHB2 KCNQ5 HDLBP DAAM1 USP28 ARRDC3 PNMA8A CCDC141 SPTBN4 ZDHHC8 ADIPOR1
MGRN1 TMEM47 COL26A1 PLBD1 MAN2A1 CCND3 ALPK3 B4GALNT3 CPA4 DYSF ZNF544 SCMH1 GFPT2
